PA2G4 (proliferation-associated 2G4)
Homo sapiens, ChEA3 tissue library, cervix

Content: genes co-expressed with the factor in samples of this tissue

Co-expressed genes (300):
PHB1 NOB1 SSRP1 MRPS2 PCBD1 CCDC86 FBL WBP11 CTDNEP1 ATP5MF-PTCD1 SPR NME2 PIERCE1 TUBG1 MRPL37 HDGF UBL7 SNRPC PRPS1 THAP4 FKBP4 COA4 SRM COQ9 ECHS1
ERAL1 COX5A UBL4A TRAP1 PPME1 SURF2 MRPL2 PRELID1 PELO TUFM UBQLN4 TMEM109 NME1 MRPL10 PRDX5 NAXE RTL8A SMIM10 MDH2 CDC37 METTL13 PFN1 IMPDH1 SLC25A1P5 RPS11
MEN1 CSTF2 PRDX6 TMEM11 UBE2M MYG1 SF3A1 GOT2 HOXC10 RITA1 POMGNT2 NOLC1 SNRPA CCT3 GPKOW NABP2 SF3B4 PPP2R5D RPUSD2 SGTA CAPNS1 EIF2AK1 HOXC13 NDUFA8 PEMT
CHCHD4 PRDX2 MRPS26 ABCF2 ATP5MC2 ORAI1 SF3B2 MRPS18A MRPL28 ECE2 RPL18 LSM2 AGPAT1 PLK1 ERI3 SUV39H1 PAGR1 TEAD4 TFG TSR2 WBP1LP2 NOC4L FKBPL B4GALT2 TUBA4A
ELK1 UBAP2L COPS7A POLD2 PFDN6 RAD23A CCT7 HSPBP1 SMYD5 MRPS24 AATF RPL19 KLHDC3 DDX23 PEX14 SAMD10 KARS1 THAP11 AC006011.4 CHCHD6 UTP14A C1QBP RPS3 TMEM147 MRPL43
NUDC KCNQ4 RRP9 PLP2 GAL POLR2C PRPF19 NMT1 PPP4C SIX2 NELFE SAC3D1 FKBP2 RPL8 SAMD1 ADIPOR1 ITPA ELP5 CDK5 STIP1 PRMT5 PSMD3 NDUFB10 MAPKAPK3 CCDC51
CRIP1 CCDC124 IMP4 ADISSP HSD17B10 DMTN AIMP2 AC112497.1 GET3 ASB13 C19orf53 DAXX MANEAL MRPL54 C10orf90 RP5-1022E24.6 TRAPPC1 CDC34 B4GALT3 IDH3G SLC25A6 KCNH4 MRPL34 VPS72 RP11-156P1.2
MLF2 FARSA MYDGF DLX4 DNAAF5 SMARCD1 LTAP1 ZNF777 LY6K EMC6 COPS6 FTSJ3 ECSIT AHSA1 LHPP FBXL16 AHCY RNF5 LSM4 NFKBIL1 EMD SNRNP25 ZNF593 UBE2Q1 RPL29
POLR2E EBNA1BP2 SERPINB6 ITPKA RNF187 TIMM22 HMG20B PPM1G EEF1G MRPL12 FTSJ1 ZNF768 IMMT EXOSC5 ELOF1 PRCC DDX54 AIFM1 TMEM9 ALG3 CDC20 MAZ DUSP9 BCL7B PSMC3
EIF3B DLL3 RBM42 PLAC1 DDX41 CDIP1 EIPR1 CARM1 TAF6 KRI1 NDUFS2 FEN1 IMP3 PES1 PYCR1 GLE1 SENP3 PSMD4 MPV17L2 AC068134.10 BCAT2 ZDHHC3 SLC61A1 FKBP8 TCF3
MIF BLVRB YIPF2 PPP1R11 MRPL4 GADD45GIP1 RP11-122G18.7 PIGT SEC13 PRDM12 ABCF1 FOXM1 PHF23 SIGMAR1 NOC2L RPS5 MEF2B POP7 FMC1-LUC7L2 VKORC1 MRPS9 RNF167 LMAN2 CDK16 BBLN
PRKCSH FCHO1 C1QL1 ALG1L9P HNRNPF PDCD2L EFNA4 TLE5 FAM131C NDUFB11 CHERP OTX1 MRPL9 RPL11 UBTF ENDOG RUVBL2 TMED9 NR2F6 NRGN NENF MRPL16 ARF1 PREB MAGEA6
